transcription factor TFTC complex
Homo sapiens, Harmonizome dataset GO Cellular Component Annotations 2025

A protein complex that does not contain either a TATA-binding protein (TBP) or a TBP-like factor, but is composed of several TAFIIs and other proteins, including a histone acetyltransferase. This complex is able to nucleate transcription initiation by RNA polymerase II, can mediate transcriptional activation, and has histone acetyltransferase activity. (Gene Ontology, GO_0033276)

Link: http://amigo.geneontology.org/amigo/term/GO:0033276
Set type: cellular component
Association: gene-cellular component associations from curated gene annotations
Measurement: association by literature curation

Genes (18):
- ATXN7 (ataxin 7)
- ATXN7L3 (ataxin 7 like 3)
- ENY2 (ENY2 transcription and export complex 2 subunit)
- KAT2A (lysine acetyltransferase 2A)
- SUPT3H (SPT3 homolog, SAGA and STAGA complex component)
- TADA3 (transcriptional adaptor 3)
- TAF10 (TATA-box binding protein associated factor 10)
- TAF12 (TATA-box binding protein associated factor 12)
- TAF2 (TATA-box binding protein associated factor 2)
- TAF4 (TATA-box binding protein associated factor 4)
- TAF5 (TATA-box binding protein associated factor 5)
- TAF5L (TATA-box binding protein associated factor 5 like)
- TAF6 (TATA-box binding protein associated factor 6)
- TAF7 (TATA-box binding protein associated factor 7)
- TAF9 (TATA-box binding protein associated factor 9)
- TAF9B (TATA-box binding protein associated factor 9b)
- TRRAP (transformation/transcription domain associated protein)
- USP22 (ubiquitin specific peptidase 22)
